Gene list: ELK1-22589737-MCF10A-HUMAN
Species: Homo sapiens
Database: Harmonizome dataset ChEA Transcription Factor Binding Site Profiles
Study: PMID:22589737
Set type: transcription factor binding site profile
Association: gene-transcription factor binding site profile associations from low-throughput or high-throughput transcription factor functional studies
Measurement: association by data aggregation

Genes (905):
ZNF791, ODAD4, UBLCP1, MFN1, ABT1, ACTB, TPCN1, CHURC1, SMARCAD1, FGF14, COX20, TCF12, MAP3K13, NSUN2, H2BC12, RAMAC, SHC1, TSG101, RRAS2, ACYP2, NRCAM, CAAP1, RPL7L1, NLK, NELFE,
GIN1, PEX39, ETS2, OGFOD2, SF3A3, FDPS, P3H1, WDR5B, PARP3, RPL30, MX1, RPS27A, PNN, ABHD2, ANXA1, YKT6, NFATC2, MPZL3, CDH23, MAD2L1BP, ATP1A1-AS1, IFT70B, PANK3, POLQ, ZNF184,
INPP4B, RCC1, ATF7IP, NGFR, DCLK2, THG1L, STAC2, CAPN2, IER3IP1, SIGLEC15, B4GALT1, MAFB, PFN1, FRRS1, MZF1, MEGF8, IQGAP1, RIMOC1, SLC25A18, NCSTN, FBXO7, UBXN8, RAB11A, ZC3H13, EGR1,
CPD, PAIP2, KXD1, ARL6, HAS3, DDX60L, MTFR2, CTTNBP2NL, SCAND1, PRL, ERRFI1, COX6A1, RPS14, NR2C1, NINJ1, RAB11B, CYFIP1, TMCC3, DAD1, MICAL2, MED9, RPL32, MALAT1, TUFT1, RPL37A,
CFAP126, RORB, PGBD4, LOC100270746, NUDT21, LOC729603, CMTM3, KLHL28, RFC4, MAGOH, IER2, CALR3, PIH1D1, TOP3A, TFCP2L1, MSN, COQ10B, RAB43, SLC39A9, FOXJ2, LENG8, SFTA1P, BCL2L14, TFAP4, ZSWIM7,
HEXIM1, NDUFAF1, RPS19BP1, SUN2, ZNF12, MED18, MEAK7, DOCK2, PTER, SLC7A1, MED11, NR1H2, UFM1, KCTD20, DCTN5, ZNF585B, TMEM184C, COG3, SFI1, COPG1, SERPINE1, LRP3, SNRPE, POLR2K, MSRB3,
KRTAP5-1, ZNF543, PLOD3, UTP3, RND3, PER2, OSGIN2, PHLPP1, CIZ1, PLCD3, C14orf119, COX7A2, LINC03040, ADAMTS20, SLC38A10, SMYD2, METTL14, EFNB2, OGG1, STK11IP, RORC, CASZ1, NT5DC3, SNHG20, PTPN3,
MICALL1, NEUROG3, ACTR3, BAG6, ELP5, IFNGR2, TMBIM6, DGUOK, LNX1, ACOT11, ITPRIP, TRIM8, TRMT13, CHMP5, RNF167, TNFSF18, GPAT3, CHORDC1, RBM8A, MRPL54, PSMB3, C3orf38, OTOR, EMC4, RPL37,
GLS, FAM3A, SRSF5, ZNF780A, PTRHD1, CCL21, CYP24A1, ZSCAN22, DNAJB6, PFDN1, SEC14L1, BTD, INO80D, TOMM40L, ZNF548, CAPN8, FLNB, ZNF490, MTRF1L, ITGB1BP1, LYRM7, RPL6, ERP27, KLF12, ODF2,
SNIP1, AP1M1, USE1, MTURN, UBE2V1, STUM, NSMCE1, SV2B, IL12A, CBLB, RAB40AL, MTMR4, SST, ARC, PAPLN, DDX21, DENND10P1, PTN, TMEM250, PDLIM4, GPATCH11, UVRAG, CUL2, MTCL2, IRF2BPL,
RGMA, METTL18, KYAT1, TM9SF2, TADA3, PPP1R2C, FCAMR, CCDC3, DAPK3, PIGB, TRAPPC2B, TIMP2, LINC00339, HINT3, GEN1, MOSPD3, TPD52L2, DIXDC1, PLB1, GATAD2A, ZNF84, ZNF562, ANXA3, SCNM1, HELQ,
MVB12A, PPARGC1A, ZNF394, CAMSAP1, ZMPSTE24, AZIN1, EPB41, MRPS12, DDX39A, AJAP1, CHGB, NES, FLJ44635, CTNNB1, CD2BP2, OXR1, ZNF230, TSPAN6, BTBD2, MEIS1, NIF3L1, RBM22, GNGT2, MIAT, BEND5,
CHAC2, B3GNT6, MDM4, CXCL8, HAT1, MAGED1, C6orf52, HPS1, C10orf90, GPR39, PLEKHG3, TRMT112, NRSN1, RSPO2, FMC1, RIPK2, STYXL2, MAN2C1, TBC1D22A, PHF23, XRCC5, WAC, NAGK, TRAPPC9, PHF5A,
TARS1, KIAA2013, TNPO3, MON1B, TPX2, LDLR, PCA3, CELSR3, TBX15, TCP1, CELF3, TSLIG1, PRSS22, SLC35A4, PKIA, RAPGEF6, ADARB1, RGS7, SSBP1, DTX1, ORC4, COL23A1, TACC1, TNKS2, ANGPTL2,
CHUK, GRPEL2, SLC2A10, VGLL3, ERMP1, SF3B6, BTG1, TBX3, EGR2, RSU1, ZKSCAN8P1, APTX, PLOD1, OFD1, OSGEPL1, EGFL6, ISYNA1, TTC7B, ANXA2, TCF7, PYM1, SDCBP2, DYNC1I2, CHCHD5, JUN,
ELAC2, IL24, ATAD2B, RPL19, CDK7, CD164, PSMB1, EEA1, ZDHHC14, DNAAF5, ZKSCAN3, PHLDB1, TMTC4, EME1, ING4, MDH2, ZMYND8, FANCM, CTU1, WDR55, CCDC190, TK2, COQ2, SND1, EIF1AD,
ATP2B4, MRPS14, MYL6, EPPK1, MORC3, POGZ, NRP2, SPG11, SERPINH1, FIBIN, NTSR1, PLXDC2, GRK2, GOLGA7, SLC25A32, CSGALNACT1, NEK6, CBR4, APBB2, PDCD11, CLPX, RACK1, APIP, KLHL20, MAPK4,
GALC, MPDU1, EIF2A, BBIP1, UBXN2B, CENPV, SOWAHB, USP36, BOD1L1, APMAP, UTP18, HIKESHI, TLCD5, HAS2, DUSP5, CGGBP1, RNF144A, THAP5, SIX3, HARS2, FASN, FBXO46, ORM1, SRFBP1, CTDSP1,
DCHS2, CDKL3, TTC1, ZNF252P, RNF20, EIF3L, GGA1, ZNF384, TCIM, LRP10, MEX3B, TAF7, NGDN, ZBTB7B, TIMM10, MAP3K7, ARHGAP5-AS1, IL15, CNTNAP4, PSMD8, JAG1, FAM133B, SLC27A6, MATN1, ZRANB2,
MED8, PPA1, MMADHC, RPS6KA4, CCDC47, CDH22, UQCRFS1, DDOST, ZIC5, ALG9, PMS2CL, VMP1, GON4L, FBXO38, STK10, CNNM4, AP1AR, CAB39, NDUFC1, LOC100268168, PMS2P3, GABARAPL2, LIMA1, NUCB2, MAN1A2,
MAP3K14, ACSL1, PTPA, EPB41L4B, ZFP57, SLC4A7, BABAM1, FAM32A, COPS7A, DHX34, LOC100129550, TNXB, PIK3R1, SERTAD1, B3GAT3, USF1, CDCA7L, MAP10, ST3GAL4, PPIF, SLC13A4, PLD5, CFAP61, MRPS23, THRB,
TERC, BACH2, SLC35A5, KCNB1, MROH6, LITAF, MBOAT7, PDE4DIP, PYGB, FBXO3, PLXNB2, RPF2, CYRIB, PPIL1, ZNF599, LRRC17, JARID2, COPRS, KCNK9, ATG14, F11R, PPP2R1A, BRINP2, DCP1B, MAPRE3,
ZNF585A, PIK3C2A, PRPF18, GIPC2, MOB3C, LPGAT1, TMEM128, NPPB, SCYL3, IRS1, COG1, CORO1C, DNAJB9, NIP7, RPL27, MIOS, MYRIP, MEX3C, CACYBP, PDLIM5, ARHGAP12, RNGTT, MRPS22, KCNK1, GRWD1,
EEF1B2, ZNRF4, SLC25A46, MTARC2, CTNNBIP1, EGR3, PPME1, ZNF839, STPG2, GPATCH4, MED19, IRF3, ABCC3, YBX1, ARFIP1, IGFBP7, COX14, PTGS2, WRAP53, TSPAN3, SLC44A3, WNK1, MTR, KDM5C, RNF181,
U2AF2, MRPS18B, SYT2, ZNF45, NPAS2, MUL1, KIF26B, SNX31, KLF6, ANKRD46, EIF3H, TPRKB, KLHL38, TMX1, ZNF175, CCBE1, PCGF1, OLFM1, MRPL24, TLE6, GPM6A, TRAPPC6B, EMG1, DCSTAMP, CMC1,
OSTCP1, HOMER1, PLEKHA2, ENAH, GARRE1, UBALD1, RAD50, KCTD16, BCAR1, C6orf89, ZFHX3, ZFP36L2, AARSD1, NDUFA13, THBS1, METTL25B, MARS1, DDX27, MAK16, MAML2, INAVA, C19orf25, CD44, PPL, FLNA,
RSPH3, IPO4, DYNC2LI1, NGRN, RPP25L, HNRNPL, PARP1, PELI2, SORL1, BRINP1, TSPAN9, ADCY9, DISC2, TP53RK, ING2, ZNF214, KHDC4, SRSF8, RPL26, KCNN1, ATP23, ZNF197, PARN, RPL34, PRICKLE2,
NICN1, ALKBH5, UTP25, GPR142, ARF4, RBP2, PMF1, PRKCSH, MINDY3, CIMIP4, BATF2, UBOX5, CEBPB, XRCC4, LAMB3, PLP2, TRIM15, EIF2B2, C1orf21, CA12, BLNK, MUS81, PTPRC, LINC00589, ZNF679,
GPR157, ZNF684, DCUN1D5, VDAC3, KIFC1, LRRC1, YWHAZ, SCAND2P, ZNF227, RPRML, RPL13AP20, MRPS21, SRSF4, MIA3, MED29, SYF2, C12orf57, ACTL7B, ABCC12, GLYCTK, TIPRL, YIPF6, NUDT5, TEDC1, SNRPB2,
TSR1, ZNF696, NDUFS5, HYPK, SRF, LINC01600, FBXO15, ZNF121, SYT5, BICDL3P, TMPPE, OTC, UQCRH, MRPL10, CSNK2B, RPS19, FOXO3, PDGFC, ZNF557, HDAC11, MYL12A, PAXIP1, ANKRD42, TMEM44, FHOD3,
RARB, UBL7, UGT1A1, EHHADH, SMNDC1, LARS2, MYO10, KCNJ16, ACTN1, CAP1, LDAH, PSME4, PERP, LHFPL7, JADE1, ADM, FAM168B, MCL1, TGFA, CSNK1D, CFAP36, TNK2, CCDC174, JUNB, ANXA5,
TLE4, XAB2, SEMA3E, LRRC8B, LINC01011, ABI1, ACTN4, ZSCAN16, COX10, CADM2, ZNF408, CCDC126, SLCO4A1, ATP5PD, RIN3, THUMPD3, ISY1, ZNF226, STEEP1, ACOT8, CAMK1G, CWF19L2, IYD, MED17, MAML1,
NR3C2, PSMC5, RNF216, ZNF586, CDH3, TNR, DDI1, RGS4, RBBP8NL, TMEM67, CERS5, KDM3A, RPS6, BLM, CCN2, TSSC4, TTC32, MSX2, BLZF1, SAP30BP, CDCA7, CDC42EP3, TNFAIP3, TEX261, RTN2,
PLEKHG6, SCO1, VPS41, DHRS7B, GFRA1, NUP35, LOC400940, MLEC, SNRPG, STK38L, FBXW10B, ZNF516, EIF6, ODC1, COPB2, ZNF321P, KCTD10, UBTD2, PTBP2, ATM, MET, RPL27A, ZBTB4, TRA2B, MYSM1,
FCF1, TBCE, LSM8, BUD31, HIF1A, LINC00472, SNX18, ACAA1, KLHDC4, ZFYVE16, COG4, BBS4, VPS33B, PGM3, PCDH15, GATAD1, KRT81, RPS18, ULK4, MYO5C, SNORA3B, BPGM, EDN1, SEC24C, LCP2,
MYOF, PLEKHG2, TAF1A, ARHGEF1, SDF2, MED13L, ABRACL, NEDD4, SNX19, ZSCAN32, ACHE, DPF3, CFAP57, RWDD2B, WWTR1, CCN4, SNRPC, FOXP4, CD93, TBC1D17, PSMB4, ZSCAN9, CDH18, PCM1, GFOD1,
ITGAV, RPL24, UFC1, PPP4R2, TMCO5A
